Pontocerebellar hypoplasia type 1
Homo sapiens, Enrichr library Rare Diseases AutoRIF Gene Lists

Set type: genes associated with a disease
Resource: https://amp.pharm.mssm.edu/geneshot/

Genes (12):
ASXL3, CASK, DROSHA, EXOSC3, EXOSC8, RARS2, SLC25A46, SMN1, TSEN2, TSEN34, TSEN54, VRK1
